CTD Gene-Disease Associations
Organism: Homo sapiens
Source: Harmonizome
Disease-gene interactions from manually curated literature

## Diabetes Mellitus, Insulin-Dependent, 20
Genes: HNF1A

## Optic Atrophies, Hereditary
Genes: MT-ND4, MT-ND6

## MEHMO syndrome
Genes: EIF2S3

## FACTOR V AND FACTOR VIII, COMBINED DEFICIENCY OF, 2
Genes: MCFD2

## MELANOMA, CUTANEOUS MALIGNANT, SUSCEPTIBILITY TO, 1
Genes: CMM, CMM4, PTEN, MC1R

## Thanatophoric Dysplasia
An osteochondrodysplasia that results_in short arms and legs with excess folds of skin. (Human Disease Ontology, DOID_13481)
Genes: FGFR3

## Cardiomyopathy, Dilated, 1u
Genes: PSEN1

## Craniofrontonasal dysplasia
OMIM mapping confirmed by DO. [SN]. (Human Disease Ontology, DOID_14737)
Genes: EFNB1

## Hypoparathyroidism familial isolated
Genes: CASR, PTH

## Skin Diseases, Vascular
Genes: F2, PER1, NR3C1

## Progressive External Ophthalmoplegia with Mitochondrial DNA Deletions, Autosomal Dominant, 2
Genes: SLC25A4

## Spondylocheirodysplasia, Ehlers-Danlos Syndrome-Like
Genes: SLC39A13

## Hyperparathyroidism
A parathyroid gland disease characterized by an overactivity of the parathyroid glands, leading to an excess of parathyroid hormone in the body. (Human Disease Ontology, DOID_13543)
Genes: CASR, CCND1, PTH1R, PTH

## Hemophagocytic lymphohistiocytosis, familial, 2
Genes: PRF1

## Krabbe Disease, Atypical, due to Saposin A Deficiency
Genes: PSAP

## CONE-ROD DYSTROPHY, X-LINKED, 1
Genes: RPGR

## Sulfite oxidase deficiency
Abnormally reduced sulfite oxidase activity. (Human Phenotype Ontology, HP_0003643)
Genes: SUOX

## Combined Oxidative Phosphorylation Deficiency 3
Genes: TSFM

## DEAFNESS, AUTOSOMAL RECESSIVE 91
Genes: SERPINB6

## Multiple Endocrine Neoplasia
Genes: RET

## Properdin deficiency, X-linked
Genes: CFP

## USHER SYNDROME, TYPE IID
Genes: WHRN

## Lymphoblastic Leukemia, Acute, with Lymphomatous Features
Genes: LALL

## Marie Unna congenital hypotrichosis
Marie Unna hereditary hypotrichosis (MUHH) is a rare autosomal dominant hair loss disorder characterized by the absence or scarcity of scalp hair, eyebrows, and eyelashes at birth; coarse and wiry hair during childhood; and progressive hair loss beginning around puberty. (Orphanet Rare Disease Ontology, Orphanet_444)
Genes: HRURF, HR

## Carnitine Palmitoyltransferase II Deficiency, Infantile
Genes: CPT2

## Aplasia of Lacrimal and Salivary Glands
Aplasia of the lacrimal and salivary glands (ALSG) is a rare autosomal dominant disorder characterized by aplasia, atresia or hypoplasia of the lacrimal and salivary glands leading to varying features since infancy such as recurrent eye infections, irritable eyes, epiphora, xerostomia, dental caries, dental erosion and oral inflammation. (Orphanet Rare Disease Ontology, Orphanet_86815)
Genes: FGF10

## THROMBOCYTHEMIA, X-LINKED
Genes: THCYTX

## Prostate Cancer, Hereditary, 12
Genes: EHBP1

## VITILIGO-ASSOCIATED MULTIPLE AUTOIMMUNE DISEASE SUSCEPTIBILITY 6
Genes: VAMAS6

## Neutropenia, Severe Congenital, Autosomal Dominant 1
Genes: ELANE, GFI1

